# metatarsus adductus

Organism: Homo sapiens
Source: Harmonizome dataset HPO Gene-Disease Associations
Set type: phenotype
Association: gene-phenotype associations by mapping disease genes to disease phenotypes
Measurement: association by data aggregation

The metatarsals are deviated medially (tibially), that is, the bones in the front half of the foot bend or turn in toward the body. (Human Phenotype Ontology, HP_0001840)

Genes (22):
B3GAT3 B3GALT6 TPM2 NSUN2 TNNI2 DDR2 TNNT3 PEX5 ZBTB20 TRPV4 SKI FBN2 MYH3 PEX1 ABCD3 GUSB EZH2 RAB3GAP2 DHCR7 LIG4 RAB23 MYH8

Link: http://compbio.charite.de/hpoweb/showterm?id=HP:0001840
